lipid catabolic process
Xenopus laevis, Gene Ontology annotations

The chemical reactions and pathways resulting in the breakdown of lipids, compounds soluble in an organic solvent but not, or sparingly, in an aqueous solvent.

Identifier: GO:0016042
Synonyms: lipid breakdown; lipid catabolism; lipid degradation; lipolysis
Parent terms: is a lipid metabolic process; is a catabolic process
Child terms with annotated genes: steroid catabolic process (3); isoprenoid catabolic process (4); fatty acid catabolic process (29); phospholipid catabolic process (10); glycolipid catabolic process (11); sphingolipid catabolic process (15); glycerolipid catabolic process (7); fatty acid derivative catabolic process (5)
Aspect: biological process
Evidence codes: IEA electronic annotation

Genes annotated directly: acts upstream of or within, IEA (22):
- pnpla1.L (patatin like phospholipase domain containing 1 L homeolog)
- pla2g12b.L (phospholipase A2 group XIIB L homeolog)
- pla2g2e.S (phospholipase A2 group IIE S homeolog)
- pla2g1b.L (phospholipase A2 group IB L homeolog)
- pla2g12b.S (phospholipase A2 group XIIB S homeolog)
- lipe.S (lipase, hormone-sensitive S homeolog)
- lipi.L (lipase, member I L homeolog)
- pnpla4.L (patatin like phospholipase domain containing 4 L homeolog)
- lipe.L (lipase, hormone-sensitive L homeolog)
- pnpla2.S (patatin like phospholipase domain containing 2 S homeolog)
- plcb4.L (phospholipase C beta 4 L homeolog)
- pnpla3.L (patatin like phospholipase domain containing 3 L homeolog)
- plcb2.L (phospholipase C beta 2 L homeolog)
- pnpla1.S (patatin like phospholipase domain containing 1 S homeolog)
- pla2g12a.S (phospholipase A2 group XIIA S homeolog)
- pla2g4f.L (phospholipase A2 group IVF L homeolog)
- pla2g1bl.L (phospholipase A2 group IB like L homeolog)
- plcb4.S (phospholipase C beta 4 S homeolog)
- lipi.S (lipase, member I S homeolog)
- plcb3.L (phospholipase C beta 3 L homeolog)
- pnpla2.L (patatin like phospholipase domain containing 2 L homeolog)
- apoc2.L (apolipoprotein C-II L homeolog)

Further genes annotated to more specific terms (65):
- abhd6.L (abhydrolase domain containing 6 L homeolog)
- abhd6.S (abhydrolase domain containing 6 S homeolog)
- acadl.L (acyl-CoA dehydrogenase long chain L homeolog)
- acadm.L (acyl-CoA dehydrogenase medium chain L homeolog)
- acadm.S (acyl-CoA dehydrogenase medium chain S homeolog)
- acadvl.L (acyl-CoA dehydrogenase very long chain L homeolog)
- acat1.L (acetyl-CoA acetyltransferase 1 L homeolog)
- acat1.S (acetyl-CoA acetyltransferase 1 S homeolog)
- acox1.L (acyl-CoA oxidase 1, palmitoyl L homeolog)
- acox1.S (acyl-CoA oxidase 1, palmitoyl S homeolog)
- acox2.L (acyl-CoA oxidase 2, branched chain L homeolog)
- acox3.L (acyl-CoA oxidase 3, pristanoyl L homeolog)
- acoxl.L (acyl-CoA oxidase like L homeolog)
- adhfe1.S (alcohol dehydrogenase, iron containing 1 S homeolog)
- asah2.L (N-acylsphingosine amidohydrolase (non-lysosomal ceramidase) 2 L homeolog)
- cpt1al.L (carnitine palmitoyltransferase 1A (liver) like L homeolog)
- cpt1b.L (carnitine palmitoyltransferase 1B L homeolog)
- cpt2.L (carnitine palmitoyltransferase 2 L homeolog)
- cpt2.S (carnitine palmitoyltransferase 2 S homeolog)
- cyp26a1.L (cytochrome P450 family 26 subfamily A member 1 L homeolog)
- cyp26a1.S (cytochrome P450 family 26 subfamily A member 1 S homeolog)
- cyp46a1.2.L (cytochrome P450 family 46 subfamily A member 1, gene 2 L homeolog)
- cyp46a1.3.L (cytochrome P450 family 46 subfamily A member 1, gene 3 L homeolog)
- cyp46a1.L (cytochrome P450 family 46 subfamily A member 1, gene 1 L homeolog)
- decr2.L (2,4-dienoyl-CoA reductase 2 L homeolog)
- ech1.L (enoyl-CoA hydratase 1, peroxisomal L homeolog)
- echs1.L (enoyl-CoA hydratase, short chain, 1, mitochondrial L homeolog)
- ehhadh.S (enoyl-CoA, hydratase/3-hydroxyacyl CoA dehydrogenase S homeolog)
- enpp2.L (ectonucleotide pyrophosphatase/phosphodiesterase 2 L homeolog)
- enpp2.S (ectonucleotide pyrophosphatase/phosphodiesterase 2 S homeolog)
- etfb.L (electron transfer flavoprotein subunit beta L homeolog)
- fitm2.L (fat storage-inducing transmembrane protein 2 L homeolog)
- galc.L (galactosylceramidase L homeolog)
- gba1.L (glucosylceramidase beta 1 L homeolog)
- gba2.S (glucosidase, beta (bile acid) 2 S homeolog)
- gla.S (galactosidase alpha S homeolog)
- glb1l.L (galactosidase beta 1 like L homeolog)
- gm2a.L (GM2 ganglioside activator L homeolog)
- gm2a.S (GM2 ganglioside activator S homeolog)
- hacl1.L (2-hydroxyacyl-CoA lyase 1 L homeolog)
- hadha.L (hydroxyacyl-CoA dehydrogenase trifunctional multienzyme complex subunit alpha L homeolog)
- hadha.S (hydroxyacyl-CoA dehydrogenase trifunctional multienzyme complex subunit alpha S homeolog)
- hsd17b4.L (hydroxysteroid (17-beta) dehydrogenase 4 L homeolog)
- ilvbl (ilvB (bacterial acetolactate synthase)-like)
- lpl.S (lipoprotein lipase S homeolog)
- naga.L (N-acetylgalactosaminidase, alpha- L homeolog)
- naga.S (N-acetylgalactosaminidase, alpha- S homeolog)
- nudt19.L (nudix hydrolase 19 L homeolog)
- oxct1.L (3-oxoacid CoA-transferase 1 L homeolog)
- oxct1.S (3-oxoacid CoA-transferase 1 S homeolog)
- pccb.L (propionyl-CoA carboxylase subunit beta L homeolog)
- pccb.S (propionyl-CoA carboxylase subunit beta S homeolog)
- phyh.L (phytanoyl-CoA 2-hydroxylase L homeolog)
- phyh.S (phytanoyl-CoA 2-hydroxylase S homeolog)
- pla2g4a.L (phospholipase A2 group IVA L homeolog)
- plcg1.L (phospholipase C gamma 1 L homeolog)
- plcg1.S (phospholipase C gamma 1 S homeolog)
- plcg2.L (phospholipase C gamma 2 L homeolog)
- smpd1.L (sphingomyelin phosphodiesterase 1 L homeolog)
- smpd4.L (sphingomyelin phosphodiesterase 4 L homeolog)
- smpdl3a.L (sphingomyelin phosphodiesterase acid-like 3A L homeolog)
- srd5a3.L (steroid 5 alpha-reductase 3 L homeolog)
- srd5a3.S (steroid 5 alpha-reductase 3 S homeolog)
- ugcg.L (UDP-glucose ceramide glucosyltransferase L homeolog)
- ugcg.S (UDP-glucose ceramide glucosyltransferase S homeolog)
